Disease: periventricular nodular heterotopia 8
Species: Rattus norvegicus
Database: Rat Genome Database disease ontology annotations
Description: A periventricular nodular heterotopia characterized by abnormal neuronal migration during brain development, resulting in delayed psychomotor development that has material basis in heterozygous mutation in the ARF1 gene on chromosome 1q42.
Identifier: DOID:0061245
Synonyms: ARF1-RELATED +A174:D174CONDITION; ARF1-RELATED DISORDER; PVNH8
Parent terms: is a periventricular nodular heterotopia; is a autosomal recessive disease
Evidence codes: ISO sequence orthology

Genes annotated directly (1):
- Arf1 (ARF GTPase 1): ISO from OMIM; ISO from ClinVar PMID:25741868
